# negative regulation of collagen biosynthetic process

Organism: Rattus norvegicus
Source: Gene Ontology annotations
Aspect: biological process
Evidence codes: IDA direct assay; IEA electronic annotation; IMP mutant phenotype; ISO sequence orthology

Any process that stops, prevents, or reduces the frequency, rate or extent of the chemical reactions and pathways resulting in the formation of collagen, any of a group of fibrous proteins of very high tensile strength that form the main component of connective tissue in animals.

Genes annotated directly (20):
- Il10 (interleukin 10): involved in, IDA PMID:12016123
- Cyp2j4 (cytochrome P450, family 2, subfamily j, polypeptide 4): involved in, IMP PMID:25840911; IMP PMID:29656108
- Cyp7a1 (cytochrome P450 family 7 subfamily A member 1): involved in, IMP PMID:15521018
- Pparg (peroxisome proliferator-activated receptor gamma): involved in, IMP PMID:16202214
- Notch1 (notch receptor 1): involved in, IMP PMID:28100501
- Rap1a (RAP1A, member of RAS oncogene family): involved in, IMP PMID:22012077
- Klf15 (KLF transcription factor 15): involved in, IMP PMID:25633973
- Errfi1 (ERBB receptor feedback inhibitor 1): involved in, IMP PMID:19204184
- Rapgef3 (Rap guanine nucleotide exchange factor 3): involved in, IMP PMID:22012077
- Cygb (cytoglobin): involved in, IDA PMID:20719976
- Il10ra (interleukin 10 receptor subunit alpha): involved in, IDA PMID:12016123
- Emilin1 (elastin microfibril interfacer 1): involved in, IEA; ISO
- Ppard (peroxisome proliferator-activated receptor delta): involved in, IMP PMID:17346664
- Ager (advanced glycosylation end product-specific receptor): involved in, IMP PMID:21872885
- Nppc (natriuretic peptide C): involved in, IDA PMID:12746286
- Fn1 (fibronectin 1): involved in, IMP PMID:15980055
- Mir499a (microRNA 499a): involved in, IMP PMID:37676431
- Nr1h4 (nuclear receptor subfamily 1, group H, member 4): involved in, IMP PMID:15980055
- Adora2b (adenosine A2B receptor): involved in, IMP PMID:9535419
- Got1 (glutamic-oxaloacetic transaminase 1): involved in, IMP PMID:26880260

Genes annotated directly: involved in, ISO (9):
- Ciita (class II, major histocompatibility complex, transactivator)
- Il6 (interleukin 6)
- Il6r (interleukin 6 receptor)
- Mir218-1 (microRNA 218-1)
- Mir218-2 (microRNA 218-2)
- Mir29a (microRNA 29a)
- Mir29b-3 (microRNA mir-29b-3)
- Mir29b1 (microRNA 29b-1)
- Mir29b2 (microRNA 29b-2)

Identifier: GO:0032966
Synonyms: negative regulation of collagen anabolism; negative regulation of collagen biosynthesis; negative regulation of collagen formation; negative regulation of collagen synthesis
Parent terms: is a negative regulation of biosynthetic process; is a negative regulation of collagen metabolic process; is a regulation of collagen biosynthetic process
Regulates: negatively regulates collagen biosynthetic process
